# growth involved in heart morphogenesis

Organism: Sus scrofa
Source: Gene Ontology annotations
Aspect: biological process
Evidence codes: IEA electronic annotation

Developmental growth that contributes to the shaping of the heart.

Genes annotated directly (2):
- MESP1 (mesoderm posterior bHLH transcription factor 1): involved in, IEA
- NOTCH1 (notch receptor 1): involved in, IEA

Further genes annotated to more specific terms (1):
S1PR1

Identifier: GO:0003241
Parent terms: is a developmental growth involved in morphogenesis; part of heart morphogenesis; part of heart growth
Child terms with annotated genes: cardiac muscle tissue growth involved in heart morphogenesis (1)
